Organism: Homo sapiens
Source: DGIdb

Targets (5):
- CYP2C19 (cytochrome P450 family 2 subfamily C member 19): DTC
- CYP2C9 (cytochrome P450 family 2 subfamily C member 9): DTC
- DRD1 (dopamine receptor D1): agonist; DTC, GuideToPharmacology
- DRD5 (dopamine receptor D5): agonist; GuideToPharmacology
- KDM4E (lysine demethylase 4E): DTC

Compound: A68930
